Organism: Homo sapiens
Source: Enrichr library BioPlex 2017
Set type: proteins that physically interact with the named protein or belong to its complex
Resource: http://bioplex.hms.harvard.edu/

Genes (16):
BMERB1, CCDC88C, CCNB2, CIAO3, EGR1, FAM219A, GPR37, HMMR, KCTD21, MYLIP, S1PR2, SIRT5, STBD1, TMEM123, VAMP2, VAMP3

Set: WDFY1
